Anteverted Ears
Homo sapiens, Harmonizome dataset DisGeNET Gene-Phenotype Associations

Link: https://www.disgenet.org/browser/0/1/0/C1857055
Set type: phenotype
Association: gene-phenotype associations curated from genetic association studies
Measurement: genetic association by data aggregation from genome-wide association and other genetic association studies

Genes (7):
- PBX1 (PBX homeobox 1)
- BCOR (BCL6 corepressor)
- KANSL1 (KAT8 regulatory NSL complex subunit 1)
- FGF3 (fibroblast growth factor 3)
- CACNA1G (calcium voltage-gated channel subunit alpha1 G)
- HMGB3 (high mobility group box 3)
- TTI2 (TELO2 interacting protein 2)
